Organism: Mus musculus
Source: Mouse Genome Informatics, Mammalian Phenotype annotations of single-gene genotypes

Genes whose perturbation gives this phenotype (7):
- Epha4 (Eph receptor A4): Epha4<tm1Kldr>/Epha4<tm1Kldr> PMID:12649481; Epha4<tm6Kln>/Epha4<tm6Kln> PMID:16102535; Epha4<tm1Kldr>/Epha4<tm1Kldr> PMID:16102535
- Chn1 (chimerin 1): Chn1<tm1.1Abet>/Chn1<tm1.1Abet> PMID:17785182
- Dmrt3 (doublesex and mab-3 related transcription factor 3): Dmrt3<tm1Hgc>/Dmrt3<tm1Hgc> PMID:22932389
- Ndn (necdin, MAGE family member): Ndn<tm2Stw>/Ndn<+> PMID:12629158
- Efnb3 (ephrin B3): Efnb3<tm1Nwg>/Efnb3<tm1Nwg> PMID:12649481
- Slc12a5 (solute carrier family 12, member 5): Slc12a5<tm1Tjj>/Slc12a5<tm1Tjj> PMID:11395011
- Dscam (DS cell adhesion molecule): Dscam<tm1.1Kzy>/Dscam<tm1.1Kzy> PMID:19261893; Dscam<tm1.1Kzy>/Dscam<+> PMID:19261893

Further genes annotated to more specific terms (5):
- Kdm6b (KDM1 lysine (K)-specific demethylase 6B)
- Ndufs4 (NADH:ubiquinone oxidoreductase core subunit S4)
- Robo3 (roundabout guidance receptor 3)
- Dbx1 (developing brain homeobox 1)
- Slc17a6 (solute carrier family 17 (sodium-dependent inorganic phosphate cotransporter), member 6)

Phenotype: abnormal central pattern generator function
any functional anomaly of the neural networks that produce rhythmic patterned output without sensory input and underlie rhythmic motor patterns
Identifier: MP:0003880
Synonyms: abnormal CPG function
Parent terms: is a abnormal nervous system physiology
Child terms with annotated genes: abnormal pre-Botzinger complex physiology (6)
